Phenotype: abnormal antigen presentation via MHC class I
Species: Mus musculus
Database: Mouse Genome Informatics, Mammalian Phenotype annotations of single-gene genotypes
Description: anomaly in the process by which peptide, bound to major histocompatibility complex class I, is presented to lymphocytes at the surface of antigen presenting cells
Identifier: MP:0001836
Synonyms: inability to present cytosolic antigens to Class-I restricted cytotoxic T cells
Parent terms: is a abnormal antigen presentation
Child terms with annotated genes: defective assembly of class I molecules (4); defective intracellular transport of class I molecules (2); abnormal level of surface class I molecules (11)

Genes whose perturbation gives this phenotype (4):
- Erap1 (endoplasmic reticulum aminopeptidase 1): Erap1<tm1Nsha>/Erap1<tm1Nsha> PMID:16299505
- Tap1 (transporter 1, ATP-binding cassette, sub-family B (MDR/TAP)): Tap1<tm1Arp>/Tap1<tm1Arp> PMID:10973281
- Tapbp (TAP binding protein): Tapbp<tm1Gjh>/Tapbp<tm1Gjh> PMID:10973281; Tapbp<tm1Luc>/Tapbp<tm1Luc> PMID:10981964
- Unc93b1 (unc-93 homolog B1, TLR signaling regulator): Unc93b1<3d>/Unc93b1<3d> PMID:16415873

Further genes annotated to more specific terms (9):
Nup98, Psmb8, Psme2, Stat2, Tpp2, Tap2, Prkdc, Stat1, B2m
